TREM2 KO Mouse - b.4mhip - Top100 Up Regulated in WT
Homo sapiens, Enrichr library Enrichr Users Contributed Lists 2020

Set type: gene lists contributed by users
Resource: https://maayanlab.cloud/Enrichr

Genes (96):
MED20, SFPQ, CRELD2, ADAMTS2, HSP90B2P, PDIA6, GPR17, TRAIP, PLCD4, PLAT, DNAJB5, CYS1, INHBA, BANP, MANF, HEY2, CCDC117, NOSTRIN, CFP, LMAN2L, P4HA1, FABP7, CHKA, FOSB, IER5,
PPP1R3C, MTMR4, IMP4, SLC39A2, MAPK11, HS3ST2, ASB4, HSPA8, NR4A2, DNAJB1, MFSD2A, REXO4, HSPH1, HNRNPCL1, RNF112, THBS4, NOXRED1, NFIL3, PDIA4, CHORDC1, EGR4, RBM28, CALR, JMJD6, RNPEP,
CHN2, PAQR8, DNAJB11, GJB6, HTRA1, TNFRSF25, ZBTB40, CBFA2T3, TREM2, STIP1, DNASE1L2, STK40, SPRED1, XBP1, SLC5A3, DOK3, RMDN3, GPR3, NR4A3, BAG3, SBK1, HSP90B1, AKAP12, FAM107A, HSPA5,
HSPB1, ITGB5, APBA3, DNAJA4, CDKN1A, GRM4, HNRNPCL2, ADIPOR2, KLF4, HNRNPCL4, DIO2, RGS16, HNRNPC, FOSL2, FKBP4, RIMS4, GPT2, HEXA, ZMYND8, SDF2L1, TMPO
